MP_ABNORMAL_PLACENTA_JUNCTIONAL_ZONE_MORPHOLOGY
Mus musculus, MSigDB 2026.2.Mm, Mammalian Phenotype Ontology

any structural anomaly of the fetally derived placental region that separates the maternal uterine tissue from the placenta labyrinth

Exact source: MP:0008957

Members (93):
Adam17 Adgrg6 Akt1 Alg3 Alkbh1 Arid1a Arnt Arpc1a Ascl2 Baiap2 Birc6 Bltp2 Braf C3 Cbs Cdkn1c Chm Chp1 Chtop Cited1 Colgalt1 Comt Csde1 Csf2 Cxxc4
Cxxc5 Ddx3x Dlk1 Dlx3 Dusp9 Egfr Egln1 Elavl1 Elp1 Erf Esrrb Esx1 Fbxl12 Fbxw8 Fgfr2 Foxd3 G6pdx Ggnbp2 Gjb3 Gjb5 Gmeb2 Got2 Hand1 Hdac8 Hsd17b2
Hsf1 Il11ra1 Jup Kctd5 Ldoc1 Map2k1 Mapk14 Mecr Med1 Mpi Myh9 Naa10 Ncoa6 Nipbl Nodal Nrk Numb Pbrm1 Pcgf6 Peg10 Phlda2 Plac1 Ppox Prdm1 Prl7d1
Ptp4a2 Raf1 Rbpj Rprd2 Senp2 Slc38a4 Slk Socs3 Sp3 Spty2d1 Stk11 Syde1 Tex19.1 Tlk2 Urm1 Zfat Zfp36l1 Zmym2
